# ZBTB17 (zinc finger and BTB domain containing 17)

Organism: Homo sapiens
Source: TFLink, small-scale evidence

Targets (2):
- CDKN1A (cyclin dependent kinase inhibitor 1A): chromatin immunoprecipitation assay, inferred by curator [GTRD, TRRUST]; PMID 27924024, 29087512, 22000024, 16142238
- CDKN2B (cyclin dependent kinase inhibitor 2B): inferred by curator [KEGG_via_DoRothEA, TRRUST]; PMID 29087512, 22000024, 27899662
